# Abnormal Supraoccipital Bone Morphology MP:0000078

Organism: Mus musculus
Source: Enrichr library MGI Mammalian Phenotype Level 4 2024
Set type: genes associated with a phenotype
Resource: http://www.informatics.jax.org/

Genes (12):
- Tcf15 (transcription factor 15)
- Wnt9a (WNT family member 9A)
- Tbx15 (T-box 15)
- Sp3 (trans-acting transcription factor 3)
- Pcgf2 (polycomb group ring finger 2)
- Mks1 (MKS transition zone complex subunit 1)
- Runx2 (runt related transcription factor 2)
- Mn1 (Mn1 proto-oncogene, transcriptional regulator)
- Sp8 (trans-acting transcription factor 8)
- Nkx3-2 (NK3 homeobox 2)
- Foxc2 (forkhead box C2)
- Pign (phosphatidylinositol glycan anchor biosynthesis, class N)
